Compound: SU-6656
Species: Homo sapiens
Database: DSigDB
Evidence: kinase inhibitor profiling, MRC panel

Targets (24):
- NTRK1 (neurotrophic receptor tyrosine kinase 1): 5.0% of control activity at 10.00uM
- JAK2 (Janus kinase 2): 2.0% of control activity at 1.00uM; 0.0% of control activity at 10.00uM
- MAP4K5 (mitogen-activated protein kinase kinase kinase kinase 5): 4.0% of control activity at 1.00uM; 4.0% of control activity at 10.00uM
- CLK2 (CDC like kinase 2): 5.0% of control activity at 1.00uM; 7.0% of control activity at 10.00uM
- STK3 (serine/threonine kinase 3): 7.0% of control activity at 1.00uM; 6.0% of control activity at 10.00uM
- SRC (SRC proto-oncogene, non-receptor tyrosine kinase): 12.0% of control activity at 1.00uM; 11.0% of control activity at 10.00uM
- IRAK4 (interleukin 1 receptor associated kinase 4): 10.0% of control activity at 1.00uM; 6.0% of control activity at 10.00uM
- AURKA (aurora kinase A): 2.0% of control activity at 1.00uM; 3.0% of control activity at 10.00uM
- PRKAA2 (protein kinase AMP-activated catalytic subunit alpha 2): 4.0% of control activity at 1.00uM; 3.0% of control activity at 10.00uM
- CAMKK2 (calcium/calmodulin dependent protein kinase kinase 2): 12.0% of control activity at 1.00uM; 9.0% of control activity at 10.00uM
- CHEK2 (checkpoint kinase 2): 14.0% of control activity at 1.00uM; 11.0% of control activity at 10.00uM
- SRPK1 (SRSF protein kinase 1): 6.0% of control activity at 10.00uM
- BRSK2 (BR serine/threonine kinase 2): 13.0% of control activity at 1.00uM; 6.0% of control activity at 10.00uM
- ULK2 (unc-51 like autophagy activating kinase 2): 8.0% of control activity at 1.00uM; 7.0% of control activity at 10.00uM
- BRSK1 (BR serine/threonine kinase 1): 13.0% of control activity at 1.00uM
- MAP4K3 (mitogen-activated protein kinase kinase kinase kinase 3): 1.0% of control activity at 1.00uM; 3.0% of control activity at 10.00uM
- AURKB (aurora kinase B): 3.0% of control activity at 1.00uM; 2.0% of control activity at 10.00uM
- ULK1 (unc-51 like autophagy activating kinase 1): 1.0% of control activity at 1.00uM; 2.0% of control activity at 10.00uM
- YES1 (YES proto-oncogene 1, Src family tyrosine kinase): 3.0% of control activity at 1.00uM; 3.0% of control activity at 10.00uM
- LCK (LCK proto-oncogene, Src family tyrosine kinase): 12.0% of control activity at 1.00uM; 12.0% of control activity at 10.00uM
- IRAK1 (interleukin 1 receptor associated kinase 1): 2.0% of control activity at 1.00uM; 1.0% of control activity at 10.00uM
- NUAK1 (NUAK family kinase 1): 6.0% of control activity at 10.00uM
- AURKC (aurora kinase C): 7.0% of control activity at 1.00uM
- MAP4K2 (mitogen-activated protein kinase kinase kinase kinase 2): 7.0% of control activity at 1.00uM; 6.0% of control activity at 10.00uM
